Human betacoronavirus 2c EMC/2012: curated Gene Ontology annotations
Source: UniProt-GOA
Evidence codes: IDA direct assay; IPI physical interaction; NAS non-traceable author statement

mRNA capping enzyme complex (cellular component, GO:0031533)
- orf1ab (ORF1ab polyprotein): part of, IPI PMID:28031370

membrane (cellular component, GO:0016020)
- S (Spike glycoprotein): located in, NAS PMID:23831647
- MERS-CoV cleaved Spike protein complex: located in, NAS PMID:23831647

viral envelope (cellular component, GO:0019031)
- S: located in, NAS PMID:23831647
- MERS-CoV cleaved Spike protein complex: located in, NAS PMID:23831647
- MERS-CoV uncleaved Spike protein complex: located in, NAS PMID:23831647

7-methylguanosine mRNA capping (biological process, GO:0006370)
- orf1ab: involved in, IDA PMID:28031370
- MERS-CoV NSP10-NSP16 2'-O-methyltransferase complex: involved in, IDA PMID:28031370

membrane fusion (biological process, GO:0061025)
- S: involved in, NAS PMID:23831647
- MERS-CoV cleaved Spike protein complex: involved in, NAS PMID:23831647
- MERS-CoV Spike - human DPP4 receptor complex: involved in, NAS PMID:23831647
- MERS-CoV uncleaved Spike protein complex: involved in, NAS PMID:23831647

positive regulation of viral entry into host cell (biological process, GO:0046598)
- S: involved in, NAS PMID:23831647
- MERS-CoV cleaved Spike protein complex: involved in, NAS PMID:23831647
- MERS-CoV uncleaved Spike protein complex: involved in, NAS PMID:23831647

receptor-mediated endocytosis of virus by host cell (biological process, GO:0019065)
- S: involved in, NAS PMID:23831647
- MERS-CoV Spike - human DPP4 receptor complex: involved in, NAS PMID:23831647

receptor-mediated virion attachment to host cell (biological process, GO:0046813)
- S: involved in, NAS PMID:23831647
- MERS-CoV cleaved Spike protein complex: involved in, NAS PMID:23831647
- MERS-CoV Spike - human DPP4 receptor complex: involved in, NAS PMID:23831647
- MERS-CoV uncleaved Spike protein complex: involved in, NAS PMID:23831647

symbiont entry into host cell (biological process, GO:0046718)
- S: involved in, NAS PMID:23831647
- MERS-CoV Spike - human DPP4 receptor complex: involved in, NAS PMID:23831647

RNA binding (molecular function, GO:0003723)
- MERS-CoV NSP10-NSP16 2'-O-methyltransferase complex: enables, IPI PMID:28031370

S-adenosyl-L-methionine binding (molecular function, GO:1904047)
- MERS-CoV NSP10-NSP16 2'-O-methyltransferase complex: enables, IDA PMID:28031370

host cell surface receptor binding (molecular function, GO:0046789)
- MERS-CoV cleaved Spike protein complex: enables, IPI PMID:23831647
- MERS-CoV uncleaved Spike protein complex: enables, IPI PMID:23831647

identical protein binding (molecular function, GO:0042802)
- orf1ab: enables, IPI with UniProtKB:K0BWD0 PMID:28031370

methyltransferase cap1 activity (molecular function, GO:0004483)
- MERS-CoV NSP10-NSP16 2'-O-methyltransferase complex: enables, IDA PMID:28031370

protein binding (molecular function, GO:0005515)
- S: enables, IPI with UniProtKB:P27487 PMID:23486063; enables, IPI with UniProtKB:P27487 PMID:23831647; enables, IPI with UniProtKB:P06731 PMID:27489282
- orf1ab: enables, IPI with UniProtKB:P05161 PMID:28931677
